Organism: Homo sapiens
Source: Harmonizome dataset GO Biological Process Annotations 2025
Set type: biological process
Association: gene-biological process associations from curated gene annotations
Measurement: association by literature curation

Genes (56):
AZIN2, CR2, HCK, HDAC4, IFI27, IFITM1, IFITM2, IFITM3, IFNA1, IFNA10, IFNA14, IFNA16, IFNA17, IFNA2, IFNA21, IFNA4, IFNA5, IFNA6, IFNA7, IFNA8, IFNAR1, IFNAR2, IFNB1, IFNE, IFNG,
IFNGR1, IFNGR2, IFNK, IFNL1, IFNL2, IFNL3, IFNL4, IFNLR1, IFNW1, IKBKE, IL10RB, IRAK1, IRF1, JAK1, JAK2, MAVS, MYD88, OAS1, OAS2, OAS3, OASL, RNASE3, SIN3A, SP100, STAT1,
STAT2, TANK, TBK1, TBKBP1, TRAF3, TYK2

Gene set: interferon-mediated signaling pathway
Link: http://amigo.geneontology.org/amigo/term/GO:0140888
